# B-cell lymphoma

Organism: Homo sapiens
Source: miEAA, MNDR precursor

microRNAs (500):
hsa-mir-599 hsa-mir-19b-2 hsa-mir-181a-2 hsa-mir-215 hsa-mir-505 hsa-mir-143 hsa-mir-548a-2 hsa-mir-221 hsa-mir-323b hsa-mir-138-2 hsa-mir-181b-1 hsa-mir-155 hsa-mir-298 hsa-mir-378b hsa-mir-548a-3 hsa-mir-181a-1 hsa-mir-640 hsa-mir-30c-1 hsa-mir-517a hsa-mir-200c hsa-mir-345 hsa-mir-99b hsa-mir-3130-1 hsa-mir-4257 hsa-mir-503
hsa-mir-509-3 hsa-mir-199a-2 hsa-mir-633 hsa-mir-2355 hsa-mir-1228 hsa-mir-485 hsa-mir-379 hsa-mir-570 hsa-mir-516b-1 hsa-mir-605 hsa-mir-10a hsa-mir-944 hsa-let-7a-3 hsa-mir-16-1 hsa-mir-941-3 hsa-mir-187 hsa-mir-202 hsa-mir-1229 hsa-mir-153-1 hsa-mir-124-1 hsa-mir-365a hsa-mir-151b hsa-mir-23b hsa-mir-1266 hsa-mir-371a
hsa-mir-671 hsa-mir-20a hsa-mir-374b hsa-mir-874 hsa-mir-31 hsa-mir-514a-2 hsa-mir-548d-1 hsa-mir-103b-2 hsa-mir-550a-3 hsa-mir-15a hsa-mir-493 hsa-mir-296 hsa-mir-1233-1 hsa-mir-512-2 hsa-mir-320b-1 hsa-let-7e hsa-mir-151a hsa-mir-499a hsa-mir-192 hsa-mir-452 hsa-mir-450a-2 hsa-mir-10b hsa-mir-449c hsa-mir-18b hsa-mir-331
hsa-mir-612 hsa-mir-7-3 hsa-mir-500a hsa-mir-551a hsa-mir-885 hsa-mir-302a hsa-mir-378e hsa-mir-149 hsa-mir-339 hsa-mir-216a hsa-mir-432 hsa-mir-383 hsa-mir-27b hsa-mir-1207 hsa-mir-423 hsa-mir-199a-1 hsa-mir-548b hsa-mir-24-1 hsa-mir-584 hsa-mir-520d hsa-mir-20b hsa-mir-378a hsa-mir-7-2 hsa-mir-550b-2 hsa-mir-636
hsa-mir-106b hsa-mir-500b hsa-mir-548d-2 hsa-mir-335 hsa-mir-628 hsa-mir-574 hsa-mir-3130-2 hsa-mir-141 hsa-mir-483 hsa-mir-302f hsa-mir-369 hsa-mir-153-2 hsa-mir-34a hsa-mir-564 hsa-mir-96 hsa-mir-135b hsa-mir-216b hsa-mir-127 hsa-mir-320d-2 hsa-mir-135a-1 hsa-mir-376a-2 hsa-mir-624 hsa-mir-222 hsa-mir-508 hsa-mir-3179-3
hsa-mir-659 hsa-mir-19a hsa-mir-642a hsa-mir-325 hsa-mir-433 hsa-mir-527 hsa-mir-499b hsa-mir-490 hsa-mir-708 hsa-mir-378c hsa-mir-138-1 hsa-mir-22 hsa-mir-136 hsa-mir-933 hsa-mir-1302-3 hsa-mir-942 hsa-mir-24-2 hsa-mir-367 hsa-mir-567 hsa-mir-519a-2 hsa-mir-200a hsa-mir-140 hsa-mir-377 hsa-mir-93 hsa-mir-552
hsa-mir-544a hsa-mir-30c-2 hsa-mir-542 hsa-let-7f-2 hsa-mir-33a hsa-mir-1202 hsa-mir-130b hsa-mir-365b hsa-mir-518a-1 hsa-mir-758 hsa-mir-532 hsa-mir-509-2 hsa-mir-550a-1 hsa-mir-516a-1 hsa-mir-301a hsa-mir-328 hsa-mir-154 hsa-mir-3196 hsa-mir-181c hsa-mir-199b hsa-mir-105-1 hsa-mir-526b hsa-mir-148b hsa-mir-520a hsa-mir-1275
hsa-mir-504 hsa-mir-128-2 hsa-mir-513c hsa-mir-28 hsa-mir-15b hsa-mir-506 hsa-mir-103a-2 hsa-mir-642b hsa-mir-1909 hsa-mir-376b hsa-mir-26b hsa-mir-204 hsa-mir-492 hsa-mir-518a-2 hsa-mir-3186 hsa-mir-1183 hsa-mir-146b hsa-mir-181b-2 hsa-mir-301b hsa-mir-1249 hsa-mir-217 hsa-mir-1256 hsa-mir-424 hsa-mir-320c-1 hsa-mir-25
hsa-mir-134 hsa-mir-1273c hsa-mir-657 hsa-mir-329-2 hsa-mir-26a-2 hsa-mir-1302-4 hsa-mir-194-1 hsa-mir-152 hsa-mir-374a hsa-mir-652 hsa-mir-130a hsa-mir-297 hsa-mir-129-2 hsa-let-7d hsa-mir-21 hsa-mir-2861 hsa-mir-337 hsa-mir-33b hsa-mir-190a hsa-mir-92a-2 hsa-mir-18a hsa-mir-342 hsa-mir-455 hsa-mir-338 hsa-mir-3179-1
hsa-mir-1302-7 hsa-mir-133a-2 hsa-mir-454 hsa-mir-19b-1 hsa-mir-373 hsa-mir-382 hsa-mir-30a hsa-mir-614 hsa-mir-376c hsa-mir-30e hsa-mir-489 hsa-mir-675 hsa-mir-7-1 hsa-mir-519c hsa-mir-520f hsa-mir-632 hsa-mir-320e hsa-mir-520e hsa-mir-34c hsa-mir-661 hsa-mir-1302-8 hsa-mir-1290 hsa-mir-185 hsa-mir-590 hsa-mir-487a
hsa-mir-655 hsa-mir-99a hsa-mir-16-2 hsa-mir-186 hsa-let-7b hsa-mir-196b hsa-mir-550b-1 hsa-mir-378f hsa-mir-320b-2 hsa-mir-370 hsa-mir-3151 hsa-mir-760 hsa-mir-409 hsa-mir-378g hsa-mir-144 hsa-mir-513b hsa-mir-625 hsa-mir-539 hsa-mir-922 hsa-mir-146a hsa-mir-323a hsa-mir-376a-1 hsa-mir-1286 hsa-mir-105-2 hsa-mir-575
hsa-mir-544b hsa-mir-211 hsa-mir-210 hsa-mir-765 hsa-let-7g hsa-mir-124-3 hsa-mir-3179-2 hsa-mir-224 hsa-mir-302d hsa-mir-515-1 hsa-mir-32 hsa-mir-941-4 hsa-mir-509-1 hsa-mir-577 hsa-mir-497 hsa-let-7f-1 hsa-mir-658 hsa-mir-660 hsa-mir-191 hsa-mir-1302-6 hsa-mir-571 hsa-mir-3940 hsa-mir-1302-2 hsa-mir-526a-1 hsa-mir-142
hsa-mir-340 hsa-mir-938 hsa-mir-128-1 hsa-mir-135a-2 hsa-mir-1245a hsa-mir-29a hsa-mir-218-1 hsa-mir-92b hsa-mir-195 hsa-mir-9-3 hsa-let-7a-1 hsa-mir-518f hsa-mir-766 hsa-mir-1299 hsa-mir-124-2 hsa-mir-517c hsa-mir-378d-1 hsa-mir-1297 hsa-mir-129-1 hsa-mir-514a-3 hsa-mir-1285-1 hsa-mir-378i hsa-mir-378h hsa-mir-1301 hsa-mir-92a-1
hsa-mir-27a hsa-mir-378d-2 hsa-mir-523 hsa-mir-183 hsa-mir-1245b hsa-mir-598 hsa-mir-381 hsa-mir-98 hsa-mir-569 hsa-mir-526a-2 hsa-mir-520h hsa-mir-507 hsa-mir-320c-2 hsa-mir-218-2 hsa-mir-941-1 hsa-mir-451b hsa-mir-518c hsa-mir-1296 hsa-mir-125a hsa-mir-519e hsa-mir-484 hsa-mir-516a-2 hsa-mir-193a hsa-mir-449b hsa-mir-1246
hsa-mir-29b-2 hsa-mir-637 hsa-mir-629 hsa-mir-103a-1 hsa-mir-329-1 hsa-mir-663b hsa-mir-95 hsa-let-7i hsa-mir-126 hsa-mir-200b hsa-mir-548a-1 hsa-let-7a-2 hsa-mir-147a hsa-mir-615 hsa-mir-1231 hsa-mir-410 hsa-mir-648 hsa-mir-520g hsa-mir-520b hsa-mir-34b hsa-mir-103b-1 hsa-mir-646 hsa-mir-193b hsa-mir-1322 hsa-mir-17
hsa-mir-1-1 hsa-mir-101-1 hsa-mir-711 hsa-mir-125b-2 hsa-mir-1258 hsa-mir-375 hsa-mir-30b hsa-mir-148a hsa-mir-1285-2 hsa-mir-100 hsa-mir-363 hsa-mir-510 hsa-mir-196a-1 hsa-mir-326 hsa-mir-1179 hsa-mir-1915 hsa-mir-1233-2 hsa-mir-208a hsa-mir-548c hsa-mir-520c hsa-mir-23a hsa-mir-491 hsa-mir-1-2 hsa-mir-2110 hsa-mir-145
hsa-mir-668 hsa-mir-516b-2 hsa-mir-502 hsa-mir-133a-1 hsa-mir-147b hsa-mir-421 hsa-mir-1302-5 hsa-mir-9-2 hsa-mir-205 hsa-mir-495 hsa-mir-214 hsa-mir-1302-1 hsa-mir-449a hsa-mir-514a-1 hsa-mir-30d hsa-mir-767 hsa-mir-1271 hsa-mir-422a hsa-mir-4306 hsa-mir-411 hsa-mir-519d hsa-mir-448 hsa-mir-330 hsa-mir-429 hsa-mir-487b
hsa-mir-518b hsa-mir-450a-1 hsa-mir-362 hsa-mir-515-2 hsa-mir-300 hsa-mir-132 hsa-mir-194-2 hsa-mir-592 hsa-mir-302e hsa-mir-1224 hsa-mir-212 hsa-mir-26a-1 hsa-mir-302c hsa-mir-431 hsa-mir-608 hsa-mir-561 hsa-mir-139 hsa-mir-223 hsa-mir-718 hsa-mir-190b hsa-mir-106a hsa-mir-501 hsa-mir-616 hsa-mir-1827 hsa-mir-512-1
hsa-mir-101-2 hsa-mir-494 hsa-mir-125b-1 hsa-mir-450b hsa-mir-150 hsa-mir-3148 hsa-mir-29b-1 hsa-mir-29c hsa-mir-320d-1 hsa-mir-122 hsa-mir-302b hsa-mir-525 hsa-mir-188 hsa-mir-622 hsa-mir-513a-1 hsa-mir-518e hsa-mir-524 hsa-mir-324 hsa-mir-196a-2 hsa-mir-521-2 hsa-mir-488 hsa-mir-550a-2 hsa-mir-513a-2 hsa-mir-521-1 hsa-mir-519a-1
hsa-mir-181d hsa-mir-873 hsa-mir-361 hsa-mir-519b hsa-mir-372 hsa-mir-1303 hsa-mir-299 hsa-mir-603 hsa-mir-182 hsa-let-7c hsa-mir-522 hsa-mir-425 hsa-mir-197 hsa-mir-3163 hsa-mir-647 hsa-mir-593 hsa-mir-744 hsa-mir-384 hsa-mir-1234 hsa-mir-1293 hsa-mir-498 hsa-mir-9-1 hsa-mir-1227 hsa-mir-208b hsa-mir-1323
